Experiment (factor, cell type, genome): ZBTB7A K562 HG19
Species: Homo sapiens
Database: ChEA3, ENCODE ChIP-seq library
Content: genes bound by the factor in one ENCODE ChIP-seq experiment

Putative targets (791):
TM7SF3, SCAMP2, MIR1208, RAP2C, LRWD1, SNX11, TMEM205, GEMIN7, ASL, SLC25A4, KIAA0319L, USP4, ACADSB, GTPBP4, CTNNB1, NUDT6, PRKAA1, PLEKHG2, CRB2, HNRNPDL, TMEM41A, ACIN1, EI24, SLC39A3, MRM3,
CDC42SE1, TLE6, SLX9, TBC1D13, SUMF2, MRPL58, OAF, ZNF791, ORAI2, ZFP41, PAQR3, BSN-DT, RNF168, ITPR2, ZNF398, CUL9, ACSL3, PCGF3, PA2G4, ZFYVE9, TMEM179B, OGG1, ITGB1BP1, CHD2, PC,
TPTEP1, NDUFA13, CEP70, NSL1, NAA16, ITPKC, DNAJC27, SPIB, CRELD2, KRCC1, SELENOW, SEPTIN2, PIK3CA, RPS6KC1, ANKRD33, METTL5, NDUFB7, RIPK2, MYH7B, YIF1B, BLCAP, KLHL21, MIR663A, ZFAS1, PRKX,
PCNX1, NUMA1, GLOD4, SEMA4B, FOXRED1, BRSK1, CROCCP2, EIF2D, PDE8A, ELAPOR2, RXYLT1, CXCL2, NAT9, BRD9, LRRC4B, IL13RA1, CCNC, RPL3, PLPBP, API5, TIAL1, ABCB10, SKP1, LIPT1, ANKRD6,
CTSD, SUSD1, ATP1B1, CTCF, ELP3, AHCYL1, PIP4K2C, ZNF581, NFATC4, DNAJB2, SLC8B1, NPC2, TBC1D2B, WDR24, RELA, MXD3, CCDC88A, TM6SF1, ARL2, FASTKD3, MMAA, KCTD2, MRPL12, RGS9, GPATCH8,
CCDC61, ANKRD13A, GMIP, SNAPC2, WDTC1, RBM20, SH2D3A, S1PR2, MIR1915, EEF1AKMT3, HERC1, ZNF605, ADAMTSL4, MRI1, MRM1, PLEKHN1, CELF5, NLE1, RBM7, UNC45A, SNX22, SNHG15, TTC7B, RREB1, ARHGAP1,
PTPRN2, HIP1, PGD, SENP3-EIF4A1, MRPL10, ADAMTS10, ZNF451, DZIP3, RPL29, ANKS1A, ZSCAN12, ADGRB3, TEX19, MIOS, BAHD1, CATSPER2P1, SGPL1, PRKCQ, PSMC3, SIVA1, SNX21, JRK, SLC9D1, CIRSR, OXR1,
CCDC77, GGT7, CMC1, CDC7, PPDPF, RRM2, TECR, GEMIN8, PDE4A, HTATSF1, HMX3, GPBP1L1, BCAT2, PTGR2, LRRC59, GGH, REXO4, RPS20, HACD1, SIL1, RECQL5, SEMA3B, CETN1, AJUBA, COXFA4,
ETV6, ZNF322, TKFC, TUBA1B, NUDT18, ADAM17, PSMD2, CENPU, KREMEN2, TTPAL, TMEM44, CAMLG, TAOK2, WDR43, STOM, SMIM10L2A, DBN1, TMEM127, TMEM129, SASS6, SLC30A4, UBE2Q2, SENP6, ADH5, PAQR8,
HRH3, LRP6, GEMIN4, MIMS2, TBC1D10C, ARFRP1, PYCR1, RNF214, DCAKD, CHD9, NUP88, BMP8A, ATP5F1D, TCEA1, SNX18, OTUD7B, RP9, ARMC7, ATP2B4, ELK1, NSA2, PARP9, BIRC6, SLC35B3, AGO3,
KCTD19, FERMT3, CDK5, YAE1, RDX, ACSF3, PDHB, TRPM4, POLDIP3, DPH6, MCCC2, IFNAR1, MIEN1, YPEL3, KHDRBS1, MEAK7, TAB1, GADD45A, NABP2, ZNF628, AKAP5, TSPOAP1, GCHFR, ZNF747, GAA,
PSPH, TAF5L, CCT6A, SLC8A2, ERBB3, CAND2, MFSD11, TMOD4, DDB1, KRIT1, UNG, CCDC68, SEPTIN6, SH3GL1, ALKBH4, SIK3, SLC35E3, CROT, DMAP1, PPFIA3, PPRC1, ETV1, DNMBP, STIP1, NBEAL1,
PNPLA6, PIP4K2B, SNAI1, TEN1-CDK3, RNF215, ATP6V0A1, EIF4EBP1, SLC26A11, OVCA2, GOSR2, MIF, NBPF1, CCDC43, ERMAP, KIAA0753, PIDD1, TMEM234, CILK1, HNRNPH3, CCDC71, DEXI, BAK1, MBOAT1, OPLAH, ZNF554,
PRICKLE3, FLT3LG, SYCE3, ACY1, SENP3, SLC9A8, SH2B1, GABPB1-IT1, HELQ, ALAD, BLOC1S6, ZNF460, ZNF251, DVL2, KLHL5, SELENOV, SEC23A, NEMP2, TPH2, ADCY6, PLD2, NOTCH2NLA, CNIH2, YRDC, SNORA78,
NOD1, NAA50, ELP4, ABHD17A, MINDY2, WDR27, PSD4, CRBN, NEURL2, DTX3L, MBOAT2, SH3GL3, ALKBH7, DPP9, KCTD21, TMEM177, SLC43A2, KPNA5, MBTD1, ALDH1A2, OSBPL5, TSPYL2, NOXA1, NCSTN, SH2D3C,
ZNF76, SGTB, SBK2, LRRC8C, SMYD2, CPOX, DCUN1D4, SERAC1, POLD4, ALKBH3, FLVCR1, NSMCE4A, HIGD2B, POGLUT3, KDM1B, SLC13A5, KIRREL2, NUS1, BCRP2, NOLC1, SLC35G2, GSTM2, RBM12B, TRPC1, CHPT1,
SSBP1, RAB9A, FAM234A, PALM3, RPL37, ALG11, DFFB, SLC25A51, CHSY1, KDSR, SORT1, TNPO2, SLC9A1, CANT1, ZNF227, ZDHHC17, INPP4A, POLR3D, TMEM221, TESC, SUDS3, DPY19L3, PSMG3-AS1, TTC7A, LINC00240,
MIR933, BAMBI, ARPC4-TTLL3, BBS4, SLC1A5, CREG2, KCNH1, RBM27, RPS14, MRPL28, RFC5, ANKRD52, MYH10, TEN1, TRIM56, RBBP4, MIR4453HG, GTSF1, DCLRE1A, TBPL1, CYB5R5, PTCH1, FKRP, GTF2IRD1, NUCB2,
RASGRP2, UBC, ZNFX1, NAGA, H4C4, MRPL37, PSMD11, CUL3, MPHOSPH8, FN3K, DNAAF5, PIAS3, HNRNPR, SCRN3, RBM17, PADI4, SRRT, RNF126, SRP14, ZNF580, CEP41, CXCL3, SELENOI, MTMR4, RNPS1,
CSPG4, FNIP1, EIF3I, LRRC57, MRPS33, SLC71A3P, CRACR2A, PAIP2, CLCN7, BCL2L13, PTCD2, CHAF1A, CCNG1, CAB39, ZNF562, PKP2, STEAP3, RPS10-NUDT3, ANKRD12, CNNM4, CAD, FOXL2, PATL1, LSR, RBM28,
RPIA, MTF2, H6PD, RBPJL, MED14, GALNT4, KAT8, RPS10, CEBPA, CTHRC1, SGO1, TTC21B, RSAD1, KAZALD1, SHARPIN, ARL2-SNX15, MLLT10, NME6, TMSB4X, IPPK, IKBKG, CEP250, CSTB, FCSK, DHX36,
ZNF180, CDK4, VAMP3, LCORL, CCDC136, OSBPL2, TP53BP2, MADCAM1, ZDHHC7, GATC, DNTTIP1, CREB3L4, GOLPH3, DHX35, SEC31A, NDRG1, ETFB, MTRR, LHFPL5, LRRC46, ATF7, SDC1, HBZ, CYBA, PTPN9,
OSBPL3, UBE2D1, CAT, PRSS50, UBE2S, TOX4, DMWD, SPRYD4, LAGE3, TATDN2, ZNF526, TTC9B, TRIOBP, GIN1, TOPBP1, ATG14, DTWD1, MTF1, MKRN2, INHA, BCL3, PDLIM1, ATF7IP2, ZNF566, ZNF397,
RBM4B, MYO9B, RABEPK, GPR107, SACK1G, ADCK5, TMEM219, ZMPSTE24, BSG, MAPK1IP1L, JMJD4, ACBD7, PDLIM7, SNX4, KCTD7, RPAIN, ZFYVE26, TATDN3, MCRIP2, ZC3H3, RUNDC3A, EPN1, CAPG, U2AF1, PIAS4,
SNX2, ILF3, KGD4, PABPC4, SMU1, UBE2Q1, RASA4, APH1B, REV3L, KIF14, BLVRA, ZNF485, ARHGEF25, CCDC92, DNAJC18, ARMC10, MAVS, PYGO2, GPR160, MINDY3, SLC2A3, TNIK, ART5, EXTL1, AFF1,
NEDD1, SRXN1, PNKD, MTG2, MON2, SDHAP2, MANSC1, ZNF513, CCDC40, PUM1, CTF1, CIB2, MNX1, PIKFYVE, PKLR, GPAT4, FN3KRP, LIN54, JMJD1C, GALE, ZNF292, SRRM3, ERLEC1, MAP3K20, DCP2,
CCND2, TRAPPC3, LZTR1, ANXA4, FLYWCH1, MIR1470, PRKRA, ARF5, NLN, FTH1, ZDHHC8, AKIRIN1, ACTN2, ANKRD13D, DPP7, ARL5B, ABL2, HOOK2, ZNF572, SORD, HDLBP, LRRC61, CUTA, UBTD2, WT1,
BRPF1, SLC29A1, TNKS2, MAP7D1, CHMP2A, ST3GAL2, SHKBP1, NABP1, MARCHF7, DHFR, PPP6R1, CYRIB, RPL26L1, ZNF579, RHOBTB3, INTS6L, PRELID2, RAD51D, HELZ2, SOD2, MIR639, KPNA1, AMIGO2, MAPKAPK3, SHPRH,
RBKS, TGM2, TBCE, SRPRA, GIT1, ACAD8, BAD, SGSH, ASB1, MYL12B, CIB1, TWSG1, SLC25A15, CLIP1, COA8, SNX14, DEF8, TTC28, SETD2, MIGA1, RAP1GAP, TPM2, IPO13, ESAM, SNF8,
HAUS2, C2CD4C, TSSK6, MED23, STON1, MIR636, LRRC8E, COX20, INSIG2, HDDC3, NFKBIB, AFG2A, MYL4, TUBA4A, ZSWIM4, ATP11B, APC2, ZNF3, GDF15, UBXN10, PTK2B, LINC00115, PLAAT3, CALR, AGFG1,
DNAJC27-AS1, RIT1, TMEM134, SOAT1, TMEM54, ACER2, CCDC137, KIF7, SPTLC2, PPIE, FAM185A, UBE2R2, GPR176, SNHG7, SYNGR2, SIRT5, ST20, CEP57, TEX22, RNF144A, PCBP1-AS1, ADD1, LRRFIP2, SNHG12, TUBB4A,
CD55, HOXB9, PLK5, HDAC11, ZNF624, DDOST, RAB11FIP2, MIR320A, MBD3, RWDD2A, MSH2, DYNC2I1, ZNF710, DRAM2, SRD5A3, PPP1CC
